# p53 binding

Organism: Mus musculus
Source: miEAA, miRPathDB GO Molecular function mature

microRNAs (3):
- mmu-miR-1a-3p
- mmu-miR-206-3p
- mmu-miR-222-3p
